# Thiostrepton

Organism: Homo sapiens
Source: Harmonizome dataset CTD Gene-Chemical Interactions
Set type: chemical
Association: gene-chemical associations by manual literature curation
Measurement: association by literature curation

A heterodetic cyclic peptide, in which the cyclisation step involves a formal lactonisation between the carboxy group of a quinaldic acid-based residue and a secondary alcohol. An antibiotic that inhibits bacterial protein synthesis. Also acts as an antitumor agent. (Chemical Entities of Biological Interest Ontology, CHEBI_29693)

Genes (10):
- PMAIP1 (phorbol-12-myristate-13-acetate-induced protein 1)
- BCL2 (BCL2 apoptosis regulator)
- HSPA1A (heat shock protein family A (Hsp70) member 1A)
- TP53 (tumor protein p53)
- GSTP1 (glutathione S-transferase pi 1)
- HSPA6 (heat shock protein family A (Hsp70) member 6)
- BAX (BCL2 associated X, apoptosis regulator)
- EIF2S1 (eukaryotic translation initiation factor 2 subunit alpha)
- HMOX1 (heme oxygenase 1)
- MCL1 (MCL1 apoptosis regulator, BCL2 family member)

Link: http://ctdbase.org/detail.go?type=chem&acc=D013883
